Organism: Drosophila melanogaster
Source: Alliance of Genome Resources disease annotations
Evidence codes: IEA electronic annotation

Associated genes (1):
- GC (gamma-glutamyl carboxylase): implicated via orthology, IEA based on GGCX (Hsa)

Disease: combined deficiency of vitamin K-dependent clotting factors 1
A hereditary combined deficiency of vitamin K-dependent clotting factors that has material basis in homozygous or compound heterozygous mutation in the GGCX gene on chromosome 2p11.2.
Identifier: DOID:0112173
Synonyms: Factors II, VII, IX, And X, Combined Deficiency Of; Familial Multiple Coagulation Factor Deficiency III; FMFD III; Glutamic Acid, Deficient Gamma-Carboxylation Of; MCFD3; Multiple Coagulation Factor Deficiency III
Parent terms: is a autosomal recessive disease; is a hereditary combined deficiency of vitamin K-dependent clotting factors
